Organism: Homo sapiens
Source: GenCC gene-disease validity submissions

Genes (1):
- BSCL2 (BSCL2 lipid droplet biogenesis associated, seipin): strong (autosomal recessive, Genomics England PanelApp)

Disease: generalized lipodystrophy
Identifier: MONDO:0027766
